# coenzyme A transmembrane transport (GO:0035349)

Organism: Mus musculus
Source: miEAA, GO Annotations indirect mature

microRNAs (9):
- mmu-miR-709
- mmu-miR-339-5p
- mmu-miR-1912-3p
- mmu-miR-10b-5p
- mmu-miR-1199-5p
- mmu-miR-10a-5p
- mmu-miR-1839-5p
- mmu-miR-741-3p
- mmu-miR-298-5p
